Organism: Homo sapiens
Source: DisGeNET, all sources
Class: Anatomical Abnormality

Score 0.1 to 0.3 (4):
- FGFR3 (fibroblast growth factor receptor 3)
- EXT1 (exostosin glycosyltransferase 1)
- PTCH1 (patched 1)
- TRPS1 (transcriptional repressor GATA binding 1)

Score below 0.1, mostly text-mined (15):
- POLD1 (DNA polymerase delta 1, catalytic subunit)
- BMAL1 (basic helix-loop-helix ARNT like 1)
- CCND1 (cyclin D1)
- BMP4 (bone morphogenetic protein 4)
- BTF3P11 (basic transcription factor 3 pseudogene 11)
- DLG4 (discs large MAGUK scaffold protein 4)
- IRF6 (interferon regulatory factor 6)
- LMNA (lamin A/C)
- TNFRSF11B (TNF receptor superfamily member 11b)
- PCNT (pericentrin)
- TWIST1 (twist family bHLH transcription factor 1)
- WNT5A (Wnt family member 5A)
- CHRD (chordin)
- GABARAP (GABA type A receptor-associated protein)
- MIR17HG (miR-17-92a-1 cluster host gene)

Disease: Aplasia/Hypoplasia of the mandible
UMLS: C4024589
